Gene set: COLO205
Species: Homo sapiens
Database: Harmonizome dataset CCLE Cell Line Gene Mutation Profiles
Set type: cell line
Association: gene-cell line associations by mutation of gene in cell line
Measurement: gene mutation by hybrid capture sequencing

Genes (82):
- FLNC (filamin C)
- CLTCL1 (clathrin heavy chain like 1)
- PGR (progesterone receptor)
- CACNB2 (calcium voltage-gated channel auxiliary subunit beta 2)
- PLCG2 (phospholipase C gamma 2)
- SETDB1 (SET domain bifurcated histone lysine methyltransferase 1)
- FLI1 (Fli-1 proto-oncogene, ETS transcription factor)
- NR1H2 (nuclear receptor subfamily 1 group H member 2)
- TCL6 (T cell leukemia/lymphoma 6)
- ETV1 (ETS variant transcription factor 1)
- DNAH8 (dynein axonemal heavy chain 8)
- PMS2 (PMS1 homolog 2, mismatch repair system component)
- ITPR2 (inositol 1,4,5-trisphosphate receptor type 2)
- MAPKAPK3 (MAPK activated protein kinase 3)
- NPM1 (nucleophosmin 1)
- MAP3K1 (mitogen-activated protein kinase kinase kinase 1)
- HIF1A (hypoxia inducible factor 1 subunit alpha)
- EDN1 (endothelin 1)
- TTN (titin)
- FMN2 (formin 2)
- PRKDC (protein kinase, DNA-activated, catalytic subunit)
- AKAP12 (A-kinase anchoring protein 12)
- MET (MET proto-oncogene, receptor tyrosine kinase)
- RPGRIP1 (RPGR interacting protein 1)
- AFF4 (ALF transcription elongation factor 4)
- MIEN1 (migration and invasion enhancer 1)
- MSN (moesin)
- RUNX1T1 (RUNX1 partner transcriptional co-repressor 1)
- KLK7 (kallikrein related peptidase 7)
- NEK3 (NIMA related kinase 3)
- PDE4DIP (phosphodiesterase 4D interacting protein)
- GRIA3 (glutamate ionotropic receptor AMPA type subunit 3)
- PDGFRA (platelet derived growth factor receptor alpha)
- TLK1 (tousled like kinase 1)
- NLRP3 (NLR family pyrin domain containing 3)
- DNMT3B (DNA methyltransferase 3 beta)
- ADAM29 (ADAM metallopeptidase domain 29)
- FN1 (fibronectin 1)
- TG (thyroglobulin)
- WDHD1 (WD repeat and HMG-box DNA binding protein 1)
- STAG3 (STAG3 cohesin complex component)
- ADAM28 (ADAM metallopeptidase domain 28)
- VPS13B (vacuolar protein sorting 13 homolog B)
- PAX3 (paired box 3)
- STK25 (serine/threonine kinase 25)
- TCF21 (transcription factor 21)
- FLT1 (fms related receptor tyrosine kinase 1)
- CHIC2 (cysteine rich hydrophobic domain 2)
- CDK18 (cyclin dependent kinase 18)
- RASGRF1 (Ras protein specific guanine nucleotide releasing factor 1)
- RAG1 (recombination activating 1)
- MTOR (mechanistic target of rapamycin kinase)
- TP63 (tumor protein p63)
- TNIK (TRAF2 and NCK interacting kinase)
- MAML3 (mastermind like transcriptional coactivator 3)
- RAPGEF2 (Rap guanine nucleotide exchange factor 2)
- NCAM1 (neural cell adhesion molecule 1)
- CEP43 (centrosomal protein 43)
- ALPK1 (alpha kinase 1)
- MAF (MAF bZIP transcription factor)
- ILK (integrin linked kinase)
- BRAF (B-Raf proto-oncogene, serine/threonine kinase)
- CDK11B (cyclin dependent kinase 11B)
- GUCY2C (guanylate cyclase 2C)
- SACS (sacsin molecular chaperone)
- ITGB1 (integrin subunit beta 1)
- HSP90B1 (heat shock protein 90 beta family member 1)
- VEGFC (vascular endothelial growth factor C)
- APC (APC regulator of Wnt signaling pathway)
- DACH1 (dachshund family transcription factor 1)
- PLK1 (polo like kinase 1)
- NFIA (nuclear factor I A)
- MAP3K14 (mitogen-activated protein kinase kinase kinase 14)
- NUP214 (nucleoporin 214)
- EPHA6 (EPH receptor A6)
- DAPK1 (death associated protein kinase 1)
- PLK2 (polo like kinase 2)
- TMEM123 (transmembrane protein 123)
- PIK3R4 (phosphoinositide-3-kinase regulatory subunit 4)
- GNAS (GNAS complex locus)
- RPS6KL1 (ribosomal protein S6 kinase like 1)
- POMK (protein O-mannose kinase)
